# D-glucarate metabolic process

Organism: Escherichia coli K-12
Source: Gene Ontology annotations
Aspect: biological process
Evidence codes: IEP expression pattern; IMP mutant phenotype; RCA reviewed computational analysis

The chemical reactions and pathways involving D-glucarate, the D-enantiomer of glucarate. D-glucarate is derived from either D-glucose or L-gulose.

Genes annotated directly (2):
- garP (galactarate/D-glucarate transporter GarP): acts upstream of or within, IMP PMID:10762278; RCA PMID:9772162
- gudP (galactarate/D-glucarate transporter GudP): acts upstream of or within, IEP PMID:10762278; RCA PMID:9772162

Further genes annotated to more specific terms (5):
- garK (glycerate 2-kinase 1)
- garL (alpha-dehydro-beta-deoxy-D-glucarate aldolase)
- garR (tartronate semialdehyde reductase)
- gudD (D-glucarate dehydratase)
- gudX (glucarate dehydratase-related protein)

Identifier: GO:0042836
Synonyms: D-glucarate metabolism; saccharate metabolic process; saccharate metabolism
Parent terms: is a carbohydrate metabolic process; is a carboxylic acid metabolic process
Child terms with annotated genes: D-glucarate catabolic process (5)
